Compound: RTI-55
Species: Homo sapiens
Database: Probes & Drugs

Targets (19):
- GABRA1 (gamma-aminobutyric acid type A receptor subunit alpha1): biochemical pActivity 8.9
- GABRA2 (gamma-aminobutyric acid type A receptor subunit alpha2): biochemical pActivity 8.9
- GABRA3 (gamma-aminobutyric acid type A receptor subunit alpha3): biochemical pActivity 8.9
- GABRA4 (gamma-aminobutyric acid type A receptor subunit alpha4): biochemical pActivity 8.9
- GABRA5 (gamma-aminobutyric acid type A receptor subunit alpha5): biochemical pActivity 8.9
- GABRA6 (gamma-aminobutyric acid type A receptor subunit alpha6): biochemical pActivity 8.9
- GABRB1 (gamma-aminobutyric acid type A receptor subunit beta1): biochemical pActivity 8.9
- GABRB2 (gamma-aminobutyric acid type A receptor subunit beta2): biochemical pActivity 8.9
- GABRB3 (gamma-aminobutyric acid type A receptor subunit beta3): biochemical pActivity 8.9
- GABRD (gamma-aminobutyric acid type A receptor subunit delta): biochemical pActivity 8.9
- GABRE (gamma-aminobutyric acid type A receptor subunit epsilon): biochemical pActivity 8.9
- GABRG1 (gamma-aminobutyric acid type A receptor subunit gamma1): biochemical pActivity 8.9
- GABRG2 (gamma-aminobutyric acid type A receptor subunit gamma2): biochemical pActivity 8.9
- GABRG3 (gamma-aminobutyric acid type A receptor subunit gamma3): biochemical pActivity 8.9
- GABRP (gamma-aminobutyric acid type A receptor subunit pi): biochemical pActivity 8.9
- GABRQ (gamma-aminobutyric acid type A receptor subunit theta): biochemical pActivity 8.9
- SLC6A2 (solute carrier family 6 member 2): biochemical pActivity 8.12
- SLC6A3 (solute carrier family 6 member 3): biochemical pActivity 8.9
- SLC6A4 (solute carrier family 6 member 4): biochemical pActivity 8.38
